Organism: Homo sapiens
Source: Enrichr library DisGeNET
Set type: genes associated with a disease
Resource: https://www.disgenet.org

Genes (32):
- IL4 (interleukin 4)
- S100A1 (S100 calcium binding protein A1)
- KPRP (keratinocyte proline rich protein)
- PSORS4 (psoriasis susceptibility 4)
- PGLYRP4 (peptidoglycan recognition protein 4)
- DEFB104A (defensin beta 104A)
- LOC107984148
- FLG (filaggrin)
- FLG2 (filaggrin 2)
- PGLYRP3 (peptidoglycan recognition protein 3)
- S100A14 (S100 calcium binding protein A14)
- DEFB104B (defensin beta 104B)
- S100A7 (S100 calcium binding protein A7)
- ANXA8 (annexin A8)
- ELOVL6 (ELOVL fatty acid elongase 6)
- LORICRIN (loricrin cornified envelope precursor protein)
- S100A9 (S100 calcium binding protein A9)
- DEFB4A (defensin beta 4A)
- SDF4 (stromal cell derived factor 4)
- S100A6 (S100 calcium binding protein A6)
- CDH17 (cadherin 17)
- SPRR1A (small proline rich protein 1A)
- C4BPA (complement component 4 binding protein alpha)
- S100A7A (S100 calcium binding protein A7A)
- ARNT (aryl hydrocarbon receptor nuclear translocator)
- IVL (involucrin)
- IL13 (interleukin 13)
- DEFB4B (defensin beta 4B)
- S100B (S100 calcium binding protein B)
- SPRR3 (small proline rich protein 3)
- CRCT1 (cysteine rich C-terminal 1)
- LRRC32 (leucine rich repeat containing 32)

Gene list: EPIDERMAL DIFFERENTIATION COMPLEX
